Organism: Gallus gallus
Source: Gene Ontology annotations
Aspect: biological process
Evidence codes: IEA electronic annotation

Genes annotated directly (1):
- APPL2 (adaptor protein, phosphotyrosine interacting with PH domain and leucine zipper 2): involved in, IEA

Further genes annotated to more specific terms (16):
- GRB10 (growth factor receptor bound protein 10)
- PRKCZ (protein kinase C zeta)
- PRKCQ (protein kinase C theta)
- INPP5K (inositol polyphosphate-5-phosphatase K)
- PTPRE (protein tyrosine phosphatase, receptor type E)
- PID1 (phosphotyrosine interaction domain containing 1)
- MSTN (myostatin)
- TNS2 (tensin 2)
- PIP4K2A (phosphatidylinositol-5-phosphate 4-kinase type 2 alpha)
- KANK1 (KN motif and ankyrin repeat domains 1)
- ENPP1 (ectonucleotide pyrophosphatase/phosphodiesterase 1)
- FBXW8 (F-box and WD repeat domain containing 8)
- GRB14 (growth factor receptor bound protein 14)
- RPS6KB1 (ribosomal protein S6 kinase B1)
- RBX1 (ring-box 1)
- PIP4K2C (phosphatidylinositol-5-phosphate 4-kinase type 2 gamma)

GO term: negative regulation of cellular response to insulin stimulus
Any process that stops, prevents or reduces the frequency, rate or extent of cellular response to insulin stimulus.
Identifier: GO:1900077
Synonyms: down regulation of cellular response to insulin stimulus; down-regulation of cellular response to insulin stimulus; downregulation of cellular response to insulin stimulus
Parent terms: is a negative regulation of cellular process; is a negative regulation of response to stimulus; is a regulation of cellular response to insulin stimulus
Regulates: negatively regulates cellular response to insulin stimulus
Child terms with annotated genes: negative regulation of insulin receptor signaling pathway (16)
